ABTB3 (Homo sapiens): relations recorded in curated interaction databases

ABTB3 interacts with ABTB2 (BioGRID) [PMID 33961781]; CEP83 (IntAct/BioGRID) [PMID 26638075]; CEP97 (BioGRID) [PMID 30404837]; CUL3 (BioGRID) [PMID 35563538]; MAP1LC3A (IntAct/BioGRID) [PMID 35044719]; MAP1LC3B (IntAct/BioGRID) [PMID 35044719]; NR3C1 (BioGRID) [PMID 31182584]; TIAM1 (IntAct) [PMID 35914814].